Set: PMC2862880__F3
Species: Homo sapiens
Database: Harmonizome dataset PFOCR Pathway Figure Associations 2023
Description: Partners in crime: deregulation of AR activity and androgen synthesis in prostate cancer (Pathway Figure Optical Character Recognition, )
Study: PMC2862880
Link: https://pfocr.wikipathways.org/figures/PMC2862880__F3.html
Set type: pathway

Genes (9):
- AKR1C1 (aldo-keto reductase family 1 member C1)
- AKR1C2 (aldo-keto reductase family 1 member C2)
- AKR1C3 (aldo-keto reductase family 1 member C3)
- CYP11A1 (cytochrome P450 family 11 subfamily A member 1)
- CYP17A1 (cytochrome P450 family 17 subfamily A member 1)
- HSD17B6 (hydroxysteroid 17-beta dehydrogenase 6)
- HSD3B1 (hydroxy-delta-5-steroid dehydrogenase, 3 beta- and steroid delta-isomerase 1)
- SRD5A1 (steroid 5 alpha-reductase 1)
- SRD5A2 (steroid 5 alpha-reductase 2)
